Organism: Candida albicans SC5314
Source: Candida Genome Database phenotype annotations

Genes whose perturbation gives this phenotype (370):
- ACE2: null, homozygous diploid, classical genetics PMID:30921326
- AIP1: null, heterozygous diploid, large-scale survey PMID:28040776
- ALI1 (Ali1p): null, heterozygous diploid, large-scale survey PMID:28040776
- ALK8: null, heterozygous diploid, large-scale survey PMID:28040776
- APM4: null, homozygous diploid, classical genetics PMID:41178127
- APS3: null, heterozygous diploid, large-scale survey PMID:28040776
- ARF2: repressible, heterozygous diploid, classical genetics, inducing conditions (no doxycycline) PMID:28192532
- ARO3: null, heterozygous diploid, large-scale survey PMID:28040776
- ARO4: null, heterozygous diploid, large-scale survey PMID:28040776
- ARO7 (chorismate mutase): null, heterozygous diploid, large-scale survey PMID:28040776
- ARP5: null, heterozygous diploid, large-scale survey PMID:28040776
- ARP7: null, heterozygous diploid, large-scale survey PMID:28040776
- ARP9: null, heterozygous diploid, large-scale survey PMID:28040776
- ASC1: null, heterozygous diploid, large-scale survey PMID:28040776
- ASH1: null, homozygous diploid, classical genetics PMID:30921326
- ATO6: null, heterozygous diploid, large-scale survey PMID:28040776
- ATS1: null, heterozygous diploid, large-scale survey PMID:28040776
- AVT4: null, heterozygous diploid, large-scale survey PMID:28040776
- AYS1: null, heterozygous diploid, large-scale survey PMID:28040776
- BAS1: null, homozygous diploid, classical genetics PMID:30921326
- BCR1 (transcription factor BCR1): null, homozygous diploid, classical genetics PMID:30921326
- BEM1: null, heterozygous diploid, large-scale survey PMID:28040776
- BMS1: null, heterozygous diploid, large-scale survey PMID:28040776
- BMT3: null, heterozygous diploid, large-scale survey PMID:28040776
- BMT9 (Bmt9p): null, heterozygous diploid, large-scale survey PMID:28040776
- BNI1: null, homozygous diploid, classical genetics, cells are round and enlarged PMID:16215178; null, homozygous diploid, classical genetics, cells are round and enlarged with an enlarged mother-bud neck; multinucleate cells observed PMID:15914538
- BUD2: null, homozygous diploid, classical genetics, cells are round and enlarged PMID:16002653; null, homozygous diploid, classical genetics PMID:33051364
- BUD5: null, homozygous diploid, classical genetics PMID:33051364
- C1_13210C_A: null, heterozygous diploid, large-scale survey PMID:28040776
- C4_02680C_A: null, heterozygous diploid, large-scale survey PMID:28040776
- C5_01120W_A: null, heterozygous diploid, large-scale survey PMID:28040776
- C5_04040C_A: null, heterozygous diploid, large-scale survey PMID:28040776
- C7_02760W_A: null, heterozygous diploid, large-scale survey PMID:28040776
- CAALFM_C100190CA: null, heterozygous diploid, large-scale survey PMID:28040776
- CAALFM_C101680CA: null, heterozygous diploid, large-scale survey PMID:28040776
- CAALFM_C101910WA: null, heterozygous diploid, large-scale survey PMID:28040776
- CAALFM_C102470WA: null, heterozygous diploid, large-scale survey PMID:28040776
- CAALFM_C102490CA: null, heterozygous diploid, large-scale survey PMID:28040776
- CAALFM_C102650WA: null, heterozygous diploid, large-scale survey PMID:28040776
- CAALFM_C103370WA: null, heterozygous diploid, large-scale survey PMID:28040776
- CAALFM_C105400CA: null, heterozygous diploid, large-scale survey PMID:28040776
- CAALFM_C105650WA: null, heterozygous diploid, large-scale survey PMID:28040776
- CAALFM_C105740CA: null, heterozygous diploid, large-scale survey PMID:28040776
- CAALFM_C106270WA: null, heterozygous diploid, large-scale survey PMID:28040776
- CAALFM_C106600WA (uncharacterized protein): null, heterozygous diploid, large-scale survey PMID:28040776
- CAALFM_C107690CA: null, heterozygous diploid, large-scale survey PMID:28040776
- CAALFM_C108890CA: null, heterozygous diploid, large-scale survey PMID:28040776
- CAALFM_C109020WA: null, heterozygous diploid, large-scale survey PMID:28040776
- CAALFM_C109570WA: null, heterozygous diploid, large-scale survey PMID:28040776
- CAALFM_C109700WA (uncharacterized protein): null, heterozygous diploid, large-scale survey PMID:28040776
- CAALFM_C110190WA (uncharacterized protein): null, heterozygous diploid, large-scale survey PMID:28040776
- CAALFM_C111080WA: null, heterozygous diploid, large-scale survey PMID:28040776
- CAALFM_C111290WA: null, heterozygous diploid, large-scale survey PMID:28040776
- CAALFM_C111760CA: null, heterozygous diploid, large-scale survey PMID:28040776
- CAALFM_C111920WA: null, heterozygous diploid, large-scale survey PMID:28040776
- CAALFM_C112280CA: null, heterozygous diploid, large-scale survey PMID:28040776
- CAALFM_C112440WA: null, heterozygous diploid, large-scale survey PMID:28040776
- CAALFM_C112950WA (uncharacterized protein): null, heterozygous diploid, large-scale survey PMID:28040776
- CAALFM_C113600WA: null, heterozygous diploid, large-scale survey PMID:28040776
- CAALFM_C113810WA: null, heterozygous diploid, large-scale survey PMID:28040776
- CAALFM_C114020WA: null, heterozygous diploid, large-scale survey PMID:28040776
- CAALFM_C200320WA: null, heterozygous diploid, large-scale survey PMID:28040776
- CAALFM_C201540WA: null, heterozygous diploid, large-scale survey PMID:28040776
- CAALFM_C202000WA: null, heterozygous diploid, large-scale survey PMID:28040776
- CAALFM_C203460CA: null, heterozygous diploid, large-scale survey PMID:28040776
- CAALFM_C203630WA: null, heterozygous diploid, large-scale survey PMID:28040776
- CAALFM_C203760CA (protein kinase): null, heterozygous diploid, large-scale survey PMID:28040776
- CAALFM_C203910CA: null, heterozygous diploid, large-scale survey PMID:28040776
- CAALFM_C204820WA: null, heterozygous diploid, large-scale survey PMID:28040776
- CAALFM_C205390CA: null, heterozygous diploid, large-scale survey PMID:28040776
- CAALFM_C205400WA: null, heterozygous diploid, large-scale survey PMID:28040776
- CAALFM_C205570CA: null, heterozygous diploid, large-scale survey PMID:28040776
- CAALFM_C205640WA: null, homozygous diploid, classical genetics PMID:30921326
- CAALFM_C205840WA (2-(3-amino-3-carboxypropyl)histidine synthase): null, heterozygous diploid, large-scale survey PMID:28040776
- CAALFM_C206030WA: null, heterozygous diploid, large-scale survey PMID:28040776
- CAALFM_C206350CA: null, heterozygous diploid, large-scale survey PMID:28040776
- CAALFM_C208320CA: null, heterozygous diploid, large-scale survey PMID:28040776
- CAALFM_C208330WA: null, heterozygous diploid, large-scale survey PMID:28040776
- CAALFM_C208660CA: null, heterozygous diploid, large-scale survey PMID:28040776
- CAALFM_C209040WA: null, heterozygous diploid, large-scale survey PMID:28040776
- CAALFM_C209050CA: null, heterozygous diploid, large-scale survey PMID:28040776
- CAALFM_C300520WA: null, heterozygous diploid, large-scale survey PMID:28040776
- CAALFM_C300680CA: null, heterozygous diploid, large-scale survey PMID:28040776
- CAALFM_C302290WA: null, heterozygous diploid, large-scale survey PMID:28040776
- CAALFM_C302350WA: null, heterozygous diploid, large-scale survey PMID:28040776
- CAALFM_C305250CA: null, heterozygous diploid, large-scale survey PMID:28040776
- CAALFM_C306680CA: null, heterozygous diploid, large-scale survey PMID:28040776
- CAALFM_C307330WA: null, heterozygous diploid, large-scale survey PMID:28040776
- CAALFM_C400460CA: null, heterozygous diploid, large-scale survey PMID:28040776
- CAALFM_C401420WA: null, heterozygous diploid, large-scale survey PMID:28040776
- CAALFM_C401780CA: null, heterozygous diploid, large-scale survey PMID:28040776
- CAALFM_C402340WA: null, heterozygous diploid, large-scale survey PMID:28040776
- CAALFM_C402720CA: null, heterozygous diploid, large-scale survey PMID:28040776
- CAALFM_C403850WA (FG-nucleoporin): null, heterozygous diploid, large-scale survey PMID:28040776
- CAALFM_C403950CA: null, heterozygous diploid, large-scale survey PMID:28040776
- CAALFM_C404330CA: null, heterozygous diploid, large-scale survey PMID:28040776
- CAALFM_C405160CA: null, heterozygous diploid, large-scale survey PMID:28040776
- CAALFM_C405340WA: null, heterozygous diploid, large-scale survey PMID:28040776
- CAALFM_C405360CA: null, heterozygous diploid, large-scale survey PMID:28040776
- CAALFM_C405640CA: null, heterozygous diploid, large-scale survey PMID:28040776
- CAALFM_C405870CA: null, homozygous diploid, classical genetics PMID:30921326
- CAALFM_C406040WA: null, heterozygous diploid, large-scale survey PMID:28040776
- CAALFM_C406670WA: null, heterozygous diploid, large-scale survey PMID:28040776
- CAALFM_C407150WA: null, heterozygous diploid, large-scale survey PMID:28040776
- CAALFM_C407200CA: null, heterozygous diploid, large-scale survey PMID:28040776
- CAALFM_C500060CA: null, heterozygous diploid, large-scale survey PMID:28040776
- CAALFM_C500310CA: null, heterozygous diploid, large-scale survey PMID:28040776
- CAALFM_C501190WA: null, heterozygous diploid, large-scale survey PMID:28040776
- CAALFM_C501260WA: null, heterozygous diploid, large-scale survey PMID:28040776
- CAALFM_C501880CA: null, heterozygous diploid, large-scale survey PMID:28040776
- CAALFM_C501960CA: null, heterozygous diploid, large-scale survey PMID:28040776
- CAALFM_C502350CA: null, heterozygous diploid, large-scale survey PMID:28040776
- CAALFM_C502360CA (uncharacterized protein): null, heterozygous diploid, large-scale survey PMID:28040776
- CAALFM_C503150WA: null, homozygous diploid, classical genetics PMID:30921326
- CAALFM_C503740WA: null, heterozygous diploid, large-scale survey PMID:28040776
- CAALFM_C504350CA (putative serine hydrolase): null, heterozygous diploid, large-scale survey PMID:28040776
- CAALFM_C504610WA: null, heterozygous diploid, large-scale survey PMID:28040776
- CAALFM_C505070WA (uncharacterized protein): null, heterozygous diploid, large-scale survey PMID:28040776
- CAALFM_C505440CA: null, heterozygous diploid, large-scale survey PMID:28040776
- CAALFM_C600810CA: null, heterozygous diploid, large-scale survey PMID:28040776
- CAALFM_C602110WA: null, heterozygous diploid, large-scale survey PMID:28040776
- CAALFM_C602950CA: null, heterozygous diploid, large-scale survey PMID:28040776
- CAALFM_C603290WA: null, homozygous diploid, classical genetics PMID:30921326
- CAALFM_C603370WA: null, heterozygous diploid, large-scale survey PMID:28040776
- CAALFM_C604060WA: null, heterozygous diploid, large-scale survey PMID:28040776
- CAALFM_C700250CA (uncharacterized protein): null, heterozygous diploid, large-scale survey PMID:28040776
- CAALFM_C700340CA: null, heterozygous diploid, large-scale survey PMID:28040776
- CAALFM_C700460WA: null, heterozygous diploid, large-scale survey PMID:28040776
- CAALFM_C700590WA: null, heterozygous diploid, large-scale survey PMID:28040776
- CAALFM_C701150WA: null, heterozygous diploid, large-scale survey PMID:28040776
- CAALFM_C701380WA: null, heterozygous diploid, large-scale survey PMID:28040776
- CAALFM_C701570CA: null, heterozygous diploid, large-scale survey PMID:28040776
- CAALFM_C703460WA: null, heterozygous diploid, large-scale survey PMID:28040776
- CAALFM_C703680WA: null, heterozygous diploid, large-scale survey PMID:28040776
- CAALFM_C704320WA: null, heterozygous diploid, large-scale survey PMID:28040776
- CAALFM_CR01810CA: null, heterozygous diploid, large-scale survey PMID:28040776
- CAALFM_CR02120CA (uncharacterized protein): null, heterozygous diploid, large-scale survey PMID:28040776
- CAALFM_CR02340WA: null, heterozygous diploid, large-scale survey PMID:28040776
- CAALFM_CR03960CA: null, heterozygous diploid, large-scale survey PMID:28040776
- CAALFM_CR04460CA (uncharacterized protein): null, heterozygous diploid, large-scale survey PMID:28040776
- CAALFM_CR04980CA: null, heterozygous diploid, large-scale survey PMID:28040776
- CAALFM_CR05010WA (crossover junction endodeoxyribonuclease): null, heterozygous diploid, large-scale survey PMID:28040776
- CAALFM_CR05360CA: null, heterozygous diploid, large-scale survey PMID:28040776
- CAALFM_CR05700CA: null, heterozygous diploid, large-scale survey PMID:28040776
- CAALFM_CR06030CA: null, heterozygous diploid, large-scale survey PMID:28040776
- CAALFM_CR06040WA: null, heterozygous diploid, large-scale survey PMID:28040776
- CAALFM_CR06450WA: null, heterozygous diploid, large-scale survey PMID:28040776
- CAALFM_CR06770CA: null, heterozygous diploid, large-scale survey PMID:28040776
- CAALFM_CR06820WA: null, heterozygous diploid, large-scale survey PMID:28040776
- CAALFM_CR07660CA: null, heterozygous diploid, large-scale survey PMID:28040776
- CAALFM_CR08450CA: null, heterozygous diploid, large-scale survey PMID:28040776
- CAALFM_CR09240CA: null, heterozygous diploid, large-scale survey PMID:28040776
- CAALFM_CR09940WA: null, heterozygous diploid, large-scale survey PMID:28040776
- CAALFM_CR10440WA: null, heterozygous diploid, large-scale survey PMID:28040776
- CAALFM_CR10640WA: null, heterozygous diploid, large-scale survey PMID:28040776
- CAALFM_CR10750CA (uncharacterized protein): null, heterozygous diploid, large-scale survey PMID:28040776
- CAALFM_CR10810CA: null, heterozygous diploid, large-scale survey PMID:28040776
- CAM1-1: null, heterozygous diploid, large-scale survey PMID:28040776
- CAS4: null, homozygous diploid, classical genetics, cells are round, large, and heterogeneous in size PMID:18843050
- CBF1: null, homozygous diploid, classical genetics, cells are round and enlarged, and tend to aggregate PMID:14659878
- CBK1: null, homozygous diploid, classical genetics, cells are round, large, and heterogeneous in size PMID:18843050
- CBR1: null, heterozygous diploid, large-scale survey PMID:28040776
- CCN1 (Ccn1p): null, heterozygous diploid, large-scale survey PMID:28040776
- CCR4: null, homozygous diploid, classical genetics PMID:30921326
- CCT3: null, heterozygous diploid, large-scale survey PMID:28040776
- CDC28 (cyclin-dependent serine/threonine-protein kinase): null, heterozygous diploid, large-scale survey PMID:28040776; null, heterozygous diploid, classical genetics PMID:28040776
- CDC34: null, heterozygous diploid, large-scale survey PMID:28040776
- CDC42 (Rho family GTPase): repressible, heterozygous diploid, classical genetics PMID:16467473
- CDC5: null, heterozygous diploid, large-scale survey PMID:28040776
- CDC54: null, heterozygous diploid, large-scale survey PMID:28040776
- CHA1: null, heterozygous diploid, large-scale survey PMID:28040776
- CHS1 (chitin synthase): null, heterozygous diploid, large-scale survey PMID:28040776
- CHS3 (chitin synthase): null, homozygous diploid, classical genetics, swollen morphology is rescued by sorbitol PMID:8636047
- CHS6: null, heterozygous diploid, large-scale survey PMID:28040776
- CHT1: null, heterozygous diploid, large-scale survey PMID:28040776
- CHT4: null, heterozygous diploid, large-scale survey PMID:28040776
- CLN3: null, heterozygous diploid, classical genetics PMID:28040776; null, heterozygous diploid, large-scale survey PMID:28040776
- CPA2: null, heterozygous diploid, large-scale survey PMID:28040776
- CR_05420W_A: null, heterozygous diploid, large-scale survey PMID:28040776
- CR_06130C_A: null, heterozygous diploid, large-scale survey PMID:28040776
- CTF1: null, homozygous diploid, classical genetics PMID:30921326
- CTM1: null, homozygous diploid, classical genetics PMID:30921326
- CTN1 (carnitine O-acetyltransferase): null, heterozygous diploid, large-scale survey PMID:28040776
- CWH41: null, homozygous diploid, classical genetics PMID:17933909
- CWT1: null, heterozygous diploid, large-scale survey PMID:28040776
- CYP1: null, heterozygous diploid, large-scale survey PMID:28040776
- DAL8: null, heterozygous diploid, large-scale survey PMID:28040776
- DAL81: null, homozygous diploid, classical genetics PMID:30921326
- DBR1 (RNA lariat debranching enzyme): null, heterozygous diploid, large-scale survey PMID:28040776
- DCK1: null, heterozygous diploid, large-scale survey PMID:28040776
- DCR1: null, heterozygous diploid, large-scale survey PMID:28040776
- DFI1 (Dfi1p): null, heterozygous diploid, large-scale survey PMID:28040776
- ECM33: null, homozygous diploid, classical genetics, cells are round and enlarged PMID:15470113
- EIF4E: null, heterozygous diploid, large-scale survey PMID:28040776
- EIP1: repressible, heterozygous diploid, classical genetics, repressing media (+methionine and cysteine) PMID:31411946
- EIS1: null, heterozygous diploid, large-scale survey PMID:28040776
- ENT2: null, heterozygous diploid, large-scale survey PMID:28040776
- FAD3: null, heterozygous diploid, large-scale survey PMID:28040776
- FBP26: null, heterozygous diploid, large-scale survey PMID:28040776
- FCR1: null, heterozygous diploid, large-scale survey PMID:28040776
- FGR2: null, heterozygous diploid, large-scale survey PMID:28040776
- FGR23: null, heterozygous diploid, large-scale survey PMID:28040776
- FPK1: null, homozygous diploid, classical genetics PMID:30921326
- FRP6: null, heterozygous diploid, large-scale survey PMID:28040776
- GAC2: null, heterozygous diploid, large-scale survey PMID:28040776
- GAR1: null, heterozygous diploid, large-scale survey PMID:28040776
- GAT1: null, homozygous diploid, classical genetics PMID:30921326
- GCD11: null, heterozygous diploid, large-scale survey PMID:28040776
- GCD2: null, heterozygous diploid, large-scale survey PMID:28040776
- GCD6: null, heterozygous diploid, large-scale survey PMID:28040776
- GCN5: null, homozygous diploid, classical genetics PMID:30921326
- GEA2: null, heterozygous diploid, large-scale survey PMID:28040776
- GET2: null, heterozygous diploid, large-scale survey PMID:28040776
- GLN3: null, heterozygous diploid, large-scale survey PMID:28040776
- GPI8: null, heterozygous diploid, large-scale survey PMID:28040776
- GPM2 (Gpm2p): null, heterozygous diploid, large-scale survey PMID:28040776
- GRX1: null, heterozygous diploid, large-scale survey PMID:28040776
- GST2: null, heterozygous diploid, large-scale survey PMID:28040776
- GTT11: null, heterozygous diploid, large-scale survey PMID:28040776
- GZF3 (Gzf3p): null, homozygous diploid, classical genetics PMID:30921326
- HAC1: null, heterozygous diploid, large-scale survey PMID:28040776
- HAL9 (Hal9p): null, heterozygous diploid, large-scale survey PMID:28040776
- HGT14: null, heterozygous diploid, large-scale survey PMID:28040776
- HGT8: null, heterozygous diploid, large-scale survey PMID:28040776
- HIS7: null, heterozygous diploid, large-scale survey PMID:28040776
- HPA2: null, heterozygous diploid, large-scale survey PMID:28040776
- HPD1: null, heterozygous diploid, large-scale survey PMID:28040776
- HRT2: null, heterozygous diploid, large-scale survey PMID:28040776
- HSL1: null, heterozygous diploid, large-scale survey PMID:28040776
- HST1: null, heterozygous diploid, large-scale survey PMID:28040776
- HXK1: null, heterozygous diploid, large-scale survey PMID:28040776
- HYM1: null, homozygous diploid, classical genetics, cells are round, large, and heterogeneous in size PMID:18843050
- IFA21: null, heterozygous diploid, large-scale survey PMID:28040776
- IFR1 (Ifr1p): null, heterozygous diploid, large-scale survey PMID:28040776
- IFR2: null, heterozygous diploid, large-scale survey PMID:28040776
- IFU5: null, heterozygous diploid, large-scale survey PMID:28040776
- INN1: null, heterozygous diploid, large-scale survey PMID:28040776
- INO2: null, heterozygous diploid, large-scale survey PMID:28040776
- IPK1: null, heterozygous diploid, large-scale survey PMID:28040776
- IPT1: null, heterozygous diploid, large-scale survey PMID:28040776
- IQG1: null, homozygous diploid, classical genetics PMID:18923418
- IRA2: null, heterozygous diploid, large-scale survey PMID:28040776
- IRS4: null, heterozygous diploid, large-scale survey PMID:28040776
- JEN2: null, heterozygous diploid, large-scale survey PMID:28040776
- KIC1: null, homozygous diploid, classical genetics, cells are round, large, and heterogeneous in size PMID:18843050
- KIN2: null, homozygous diploid, classical genetics PMID:30921326
- KIN3 (serine/threonine protein kinase): null, homozygous diploid, classical genetics PMID:30921326
- KOG1: null, heterozygous diploid, large-scale survey PMID:28040776
- KRE5 (Kre5p): null, homozygous diploid, classical genetics, cells are enlarged, have large vacuoles, and exhibit clumping; defects are partially rescued by N-ac PMID:15590817
- LAB5: null, heterozygous diploid, large-scale survey PMID:28040776
- LEA1: null, heterozygous diploid, large-scale survey PMID:28040776
- LEU3: null, homozygous diploid, classical genetics PMID:30921326
- LRO1: null, heterozygous diploid, large-scale survey PMID:28040776
- LYS143: null, homozygous diploid, classical genetics PMID:30921326; null, heterozygous diploid, large-scale survey PMID:28040776
- LYS9: null, heterozygous diploid, large-scale survey PMID:28040776
- MCM3 (MCM DNA helicase complex subunit): null, heterozygous diploid, large-scale survey PMID:28040776
- MEC1: null, homozygous diploid, classical genetics PMID:30921326
- MET18 (Met18p): null, heterozygous diploid, large-scale survey PMID:28040776
- MET30: null, heterozygous diploid, large-scale survey PMID:28040776
- MET7: null, heterozygous diploid, large-scale survey PMID:28040776
- MMS21: null, homozygous diploid, classical genetics PMID:30530734
- MNN47: null, heterozygous diploid, large-scale survey PMID:28040776
- MNT2: null, heterozygous diploid, large-scale survey PMID:28040776
- MOB2: null, homozygous diploid, classical genetics, cells are round, large, and heterogeneous in size PMID:18843050
- MRE11: null, homozygous diploid, classical genetics PMID:17965250
- MRF1: null, heterozygous diploid, large-scale survey PMID:28040776
- MRPL10: null, heterozygous diploid, large-scale survey PMID:28040776
- MSB2: null, heterozygous diploid, large-scale survey PMID:28040776
- MSI3: null, heterozygous diploid, large-scale survey PMID:28040776
- MSK1: null, heterozygous diploid, large-scale survey PMID:28040776
- MSS116: null, heterozygous diploid, large-scale survey PMID:28040776
- MTLA1: null, homozygous diploid, classical genetics PMID:30921326
- MYO5: null, heterozygous diploid, large-scale survey PMID:28040776
- NCB2: null, heterozygous diploid, large-scale survey PMID:28040776
- NDH51: null, heterozygous diploid, large-scale survey PMID:28040776
- NDT80: null, homozygous diploid, classical genetics PMID:30921326
- NGT1: null, heterozygous diploid, large-scale survey PMID:28040776
- NNF1: null, heterozygous diploid, large-scale survey PMID:28040776
- NUC1: null, heterozygous diploid, large-scale survey PMID:28040776
- NUP85: null, heterozygous diploid, large-scale survey PMID:28040776
- NUS1: null, heterozygous diploid, large-scale survey PMID:28040776
- OCH1: null, homozygous diploid, classical genetics, cells are enlarged and tend to aggregate PMID:16263704
- OPY1: null, heterozygous diploid, large-scale survey PMID:28040776
- ORC3: null, heterozygous diploid, large-scale survey PMID:28040776
- ORC4: null, heterozygous diploid, large-scale survey PMID:28040776
- OSM1: null, heterozygous diploid, large-scale survey PMID:28040776
- PAM16: null, heterozygous diploid, large-scale survey PMID:28040776
- PDB1: null, heterozygous diploid, large-scale survey PMID:28040776
- PEX32: null, heterozygous diploid, large-scale survey PMID:28040776
- PGA30: null, heterozygous diploid, large-scale survey PMID:28040776
- PHO23: null, homozygous diploid, classical genetics PMID:30921326
- PIF1: null, heterozygous diploid, large-scale survey PMID:28040776
- PKC1: null, heterozygous diploid, classical genetics PMID:8813761
- POL32 (DNA polymerase delta subunit): null, homozygous diploid, classical genetics PMID:36601868
- POP2: null, homozygous diploid, classical genetics PMID:30921326
- PRB1: null, heterozygous diploid, large-scale survey PMID:28040776
- PRE10: null, heterozygous diploid, large-scale survey PMID:28040776
- PRP22: null, heterozygous diploid, large-scale survey PMID:28040776
- QCR2: null, heterozygous diploid, large-scale survey PMID:28040776
- RAC1: null, heterozygous diploid, large-scale survey PMID:28040776
- RAP1: null, homozygous diploid, classical genetics PMID:30921326
- REC8: null, heterozygous diploid, large-scale survey PMID:28040776
- REP1: null, heterozygous diploid, large-scale survey PMID:28040776
- REV3: null, heterozygous diploid, large-scale survey PMID:28040776
- REX3: null, heterozygous diploid, large-scale survey PMID:28040776
- RFC3: null, heterozygous diploid, large-scale survey PMID:28040776
- RFX2: null, heterozygous diploid, large-scale survey PMID:28040776
- RHB1: null, heterozygous diploid, large-scale survey PMID:28040776
- RML2: null, heterozygous diploid, large-scale survey PMID:28040776
- RNA1: null, heterozygous diploid, large-scale survey PMID:28040776
- RNY11 (ribonuclease): null, heterozygous diploid, large-scale survey PMID:28040776
- ROB1: null, homozygous diploid, classical genetics PMID:30921326
- ROD1: null, heterozygous diploid, large-scale survey PMID:28040776
- ROT2 (glucan 1,3-alpha-glucosidase ROT2): null, heterozygous diploid, large-scale survey PMID:28040776; null, homozygous diploid, classical genetics PMID:17933909
- RPS24 (40S ribosomal protein eS24): null, heterozygous diploid, large-scale survey PMID:28040776
- RPT4: null, heterozygous diploid, large-scale survey PMID:28040776
- RRN3: null, heterozygous diploid, large-scale survey PMID:28040776
- RSR1: null, homozygous diploid, classical genetics, cells are round and enlarged PMID:16002653; null, homozygous diploid, classical genetics, cells are round and enlarged PMID:9308185; null, homozygous diploid, classical genetics PMID:33051364; 2 more
- RVB1: null, heterozygous diploid, large-scale survey PMID:28040776
- SAP8: null, heterozygous diploid, large-scale survey PMID:28040776
- SAP9: null, heterozygous diploid, large-scale survey PMID:28040776
- SDH4: null, heterozygous diploid, large-scale survey PMID:28040776
- SDS22: overexpression, heterozygous diploid, classical genetics, inducing conditions (no met/cys) PMID:27328280
- SEC15: repressible, heterozygous diploid, classical genetics, repressible conditions (glucose media) PMID:27225289; null, heterozygous diploid, large-scale survey PMID:28040776
- SEC2: null, heterozygous diploid, large-scale survey PMID:28040776
- SEC3 (GTP-Rho binding exocyst subunit): null, homozygous diploid, classical genetics, cells are round and enlarged
- SFL2: null, homozygous diploid, classical genetics PMID:30921326
- SGE1: null, heterozygous diploid, large-scale survey PMID:28040776
- SLN1: null, homozygous diploid, classical genetics PMID:30921326
- SMC4: null, heterozygous diploid, large-scale survey PMID:28040776
- SMF3: null, heterozygous diploid, large-scale survey PMID:28040776
- SMI1: null, heterozygous diploid, large-scale survey PMID:28040776
- SNF6: null, heterozygous diploid, large-scale survey PMID:28040776
- SOF1: null, heterozygous diploid, large-scale survey PMID:28040776
- SOG2 (Sog2p): null, homozygous diploid, classical genetics, cells are round, large, and heterogeneous in size PMID:18843050
- SOL1: null, homozygous diploid, classical genetics, some cells are enlarged PMID:15814839
- SOU2: null, heterozygous diploid, large-scale survey PMID:28040776
- SPT10: null, heterozygous diploid, large-scale survey PMID:28040776
- SPT4: null, heterozygous diploid, large-scale survey PMID:28040776
- SPT7: null, homozygous diploid, classical genetics PMID:35350439
- SPT8: null, homozygous diploid, classical genetics PMID:35350439
- SRB9: null, heterozygous diploid, large-scale survey PMID:28040776
- SSQ1: null, heterozygous diploid, large-scale survey PMID:28040776
- STP1 (Stp1p): null, homozygous diploid, classical genetics PMID:30921326
- STP4: null, homozygous diploid, classical genetics PMID:30921326
- SUI1 (translation initiation factor eIF1): null, heterozygous diploid, large-scale survey PMID:28040776
- SUN41: null, homozygous diploid, classical genetics PMID:17905924
- SUR2: null, heterozygous diploid, large-scale survey PMID:28040776
- SWI4: null, homozygous diploid, classical genetics PMID:21257795; null, homozygous diploid, classical genetics PMID:30921326
- SWI6: null, homozygous diploid, classical genetics PMID:21257795
- TAF145: null, heterozygous diploid, large-scale survey PMID:28040776
- TCA17: null, homozygous diploid, classical genetics PMID:37222596
- TIM8: null, heterozygous diploid, large-scale survey PMID:28040776
- TOS4: null, heterozygous diploid, large-scale survey PMID:28040776
- TRI1: null, heterozygous diploid, large-scale survey PMID:28040776
- TSA1: null, heterozygous diploid, large-scale survey PMID:28040776
- UPC2: null, heterozygous diploid, large-scale survey PMID:28040776
- URA4: null, heterozygous diploid, large-scale survey PMID:28040776
- UTP4: null, heterozygous diploid, large-scale survey PMID:28040776
- VMA2: null, heterozygous diploid, large-scale survey PMID:28040776
- VPS1: null, heterozygous diploid, large-scale survey PMID:28040776
- VPS21 (Rab family GTPase): null, heterozygous diploid, large-scale survey PMID:28040776
- WAL1: null, homozygous diploid, classical genetics, abnormal expansion of mother cell PMID:15075276
- YCG1: null, heterozygous diploid, large-scale survey PMID:28040776
- YGK3: null, heterozygous diploid, large-scale survey PMID:28040776
- YUH2: null, heterozygous diploid, large-scale survey PMID:28040776
- ZCF1: null, homozygous diploid, classical genetics PMID:30921326
- ZCF20: null, heterozygous diploid, large-scale survey PMID:28040776
- ZCF27: null, homozygous diploid, classical genetics PMID:30921326
- ZPR1: null, heterozygous diploid, large-scale survey PMID:28040776

Phenotype: cell size: increased
The size of the cell.
